Set: Degenerative Intervertebral Discs
Species: Homo sapiens
Database: Harmonizome dataset DisGeNET Gene-Disease Associations
Link: https://www.disgenet.org/browser/0/1/0/C2717759
Set type: disease
Association: gene-disease associations curated from genetic association studies
Measurement: genetic association by data aggregation from genome-wide association and other genetic association studies

Genes (22):
- SPARC (secreted protein acidic and cysteine rich)
- GRB10 (growth factor receptor bound protein 10)
- EMP1 (epithelial membrane protein 1)
- ANPEP (alanyl aminopeptidase, membrane)
- CCL3 (C-C motif chemokine ligand 3)
- GABPA (GA binding protein transcription factor subunit alpha)
- GDF5 (growth differentiation factor 5)
- CCL5 (C-C motif chemokine ligand 5)
- BMP7 (bone morphogenetic protein 7)
- POSTN (periostin)
- PON1 (paraoxonase 1)
- NFE2L2 (NFE2 like bZIP transcription factor 2)
- CHPF (chondroitin polymerizing factor)
- ICAM1 (intercellular adhesion molecule 1)
- AKAP1 (A-kinase anchoring protein 1)
- MCAM (melanoma cell adhesion molecule)
- IL1B (interleukin 1 beta)
- SOX9 (SRY-box transcription factor 9)
- SULF1 (sulfatase 1)
- TNF (tumor necrosis factor)
- NOS1 (nitric oxide synthase 1)
- TGFB1 (transforming growth factor beta 1)
